Gene list: 17161497-SuppTable1
Species: Homo sapiens
Database: Harmonizome dataset GeneSigDB Published Gene Signatures
Study: PMID:17161497
Link: http://genesigdb.org/genesigdb/signaturedetail.jsp?signatureId=17161497-SuppTable1
Set type: PubMedID
Association: gene-PubMedID associations by PubMedID of publication reporting gene signature
Measurement: association by data aggregation

Genes (146):
CDH5, KIF11, ANOS1, CDK1, PTPRB, IGF2BP3, EIF3B, DLGAP5, CFD, SPTBN1, TYMS, HLX, CACNA2D2, CCNE1, F10, FMO2, CLEC3B, HOPX, PAK1, RASGRF1, LMNB1, ACVRL1, MACF1, PTTG1, DSP,
DST, LRRN3, PCDH9, ZWINT, PRSS12, GINS1, CNN1, CLDN5, AGER, ERG, MARCO, RAMP2, PITX1, VIPR1, FEN1, FGFR2, NME1, RNASE4, MFAP4, HCK, DLC1, AOC3, ALOX15B, CCNB1, SERPINB5,
MAD2L1, FABP5, FOLR2, FCN1, FRY, ADGRF5, FOXF1, HMGA1, CLDN18, COL1A2, MYH11, VEGFD, HYAL1, ADARB1, MXRA5, TFAP2A, ADH1C, ALDH3B1, CHRDL1, PLA2G1B, LDB2, SFTPD, TGFBR2, GPM6A, H2AX,
GRK5, GPM6B, TOP2A, FCN3, PPBP, CENPF, SPP1, ADH1A, GDF10, PAICS, NME1-NME2, SELENBP1, TTK, SLC7A5, PLLP, SLC6A4, TMT1A, COL11A1, AQP4, MAOA, HSD17B6, STX11, SULF1, EDNRB, KCNN4,
CRYAB, SLC16A4, MEIS1, FOXM1, HPGD, LMO2, VWF, FBLN5, BUB1B, CALCRL, MAOB, LAD1, SMAD6, THBS2, ADH1B, LIMK2, TP63, FAP, UBE2C, WFS1, ENG, ID4, STARD13, CES1, THBD,
LPL, MAGED1, IL33, PDZD2, PGC, KRT6A, ACTG2, SEMA3B, KIF2C, AKAP13, RAPGEF4, TPX2, GPRC5A, SCNN1B, ABCA8, FSCN2, PALM2AKAP2, PCLAF, TCF21, TEK, MEOX2
